Cell type: T helper 1(Th1) cell, Peripheral blood
Species: Homo sapiens
Database: CellMarker 2.0
Cell Ontology: CL:0000545
Papers: CD4 + CD25 + LAG3 + T Cells With a Feature of Th17 Cells Associated With Systemic Lupus Erythematosus Disease Activity. Frontiers in immunology 2019 (PMID 31354747) | Flow Cytometric-Based Analysis of Defects in Lymphocyte Differentiation and Function Due to Inborn Errors of Immunity. Frontiers in immunology 2019 (PMID 31552044) | Single Cell Analysis of Blood Mononuclear Cells Stimulated Through Either LPS or Anti-CD3 and Anti-CD28. Frontiers in immunology 2021 (PMID 33815388) | IL-17 + Mast Cell/T Helper Cell Axis in the Early Stages of Acne. Frontiers in immunology 2021 (PMID 34650562)
Tissue: Peripheral blood
Condition: normal

Marker genes (5):
- CCR5 (C-C motif chemokine receptor 5): experiment (PMID 33815388)
- CD3: experiment (PMID 31552044)
- KLRB1 (killer cell lectin like receptor B1): reported as CD161; experiment (PMID 34650562)
- CXCR3 (C-X-C motif chemokine receptor 3): experiment (PMID 31354747, 31552044, 33815388)
- CD4 (CD4 molecule): experiment (PMID 31354747, 31552044)
